Disease: Nonalcoholic Steatohepatitis
Species: Homo sapiens
Database: DisGeNET, curated associations
UMLS: C3241937
Class: Disease or Syndrome

Associated genes (70):
- PNPLA3 (patatin like domain 3, 1-acylglycerol-3-phosphate O-acyltransferase): score 0.50; CTD; 3 papers
- NFE2L2 (NFE2 like bZIP transcription factor 2): score 0.40; CTD; 1 papers
- PPARA (peroxisome proliferator activated receptor alpha): score 0.39; CTD; 1 papers
- ADIPOQ (adiponectin, C1Q and collagen domain containing): score 0.38; CTD; 1 papers
- CYP2E1 (cytochrome P450 family 2 subfamily E member 1): score 0.35; CTD; 1 papers
- LEP (leptin): score 0.34; CTD; 1 papers
- TGFB1 (transforming growth factor beta 1): score 0.34; CTD; 1 papers
- FGF21 (fibroblast growth factor 21): score 0.33; CTD; 2 papers
- FAS (Fas cell surface death receptor): score 0.32; CTD; 1 papers
- LDLR (low density lipoprotein receptor): score 0.32; CTD; 3 papers
- NR1H4 (nuclear receptor subfamily 1 group H member 4): score 0.32; CTD; 1 papers
- PEMT (phosphatidylethanolamine N-methyltransferase): score 0.32; CTD; 1 papers
- GNMT (glycine N-methyltransferase): score 0.32; CTD; 1 papers
- ADH1B (alcohol dehydrogenase 1B (class I), beta polypeptide): score 0.31; CTD; 1 papers
- AHCY (adenosylhomocysteinase): score 0.31; CTD; 1 papers
- AHR (aryl hydrocarbon receptor): score 0.31; CTD; 1 papers
- ALDH2 (aldehyde dehydrogenase 2 family member): score 0.31; CTD; 1 papers
- CAT (catalase): score 0.31; CTD; 1 papers
- CSF2 (colony stimulating factor 2): score 0.31; CTD; 1 papers
- ACE (angiotensin I converting enzyme): score 0.31; CTD; 1 papers
- FOLR2 (folate receptor beta): score 0.31; CTD; 1 papers
- NR5A2 (nuclear receptor subfamily 5 group A member 2): score 0.31; CTD; 1 papers
- GSTM1 (glutathione S-transferase mu 1): score 0.31; CTD; 1 papers
- GSTP1 (glutathione S-transferase pi 1): score 0.31; CTD; 1 papers
- GSTT1 (glutathione S-transferase theta 1): score 0.31; CTD; 1 papers
- IL1A (interleukin 1 alpha): score 0.31; CTD; 1 papers
- IL3 (interleukin 3): score 0.31; CTD; 1 papers
- IL4 (interleukin 4): score 0.31; CTD; 1 papers
- LIF (LIF interleukin 6 family cytokine): score 0.31; CTD; 1 papers
- MMP1 (matrix metallopeptidase 1): score 0.31; CTD; 1 papers
- SERPINB2 (serpin family B member 2): score 0.31; CTD; 1 papers
- PDK4 (pyruvate dehydrogenase kinase 4): score 0.31; CTD; 1 papers
- PPARD (peroxisome proliferator activated receptor delta): score 0.31; CTD; 2 papers
- PTEN (phosphatase and tensin homolog): score 0.31; CTD; 1 papers
- SREBF1 (sterol regulatory element binding transcription factor 1): score 0.31; CTD; 2 papers
- XBP1 (X-box binding protein 1): score 0.31; CTD; 1 papers
- SIRT1 (sirtuin 1): score 0.31; CTD; 1 papers
- TM6SF2 (transmembrane 6 superfamily member 2): score 0.31; CTD; 1 papers
- LAMA1 (laminin subunit alpha 1): score 0.31; CTD; 1 papers
- ADH1A (alcohol dehydrogenase 1A (class I), alpha polypeptide): score 0.30; CTD; 1 papers
- ADH4 (alcohol dehydrogenase 4 (class II), pi polypeptide): score 0.30; CTD; 1 papers
- ALDH1A1 (aldehyde dehydrogenase 1 family member A1): score 0.30; CTD; 1 papers
- ALDH1B1 (aldehyde dehydrogenase 1 family member B1): score 0.30; CTD; 1 papers
- CD14 (CD14 molecule): score 0.30; CTD; 1 papers
- SCARB1 (scavenger receptor class B member 1): score 0.30; CTD; 1 papers
- ABCC2 (ATP binding cassette subfamily C member 2): score 0.30; CTD; 1 papers
- CPT1A (carnitine palmitoyltransferase 1A): score 0.30; CTD; 1 papers
- CYP1A2 (cytochrome P450 family 1 subfamily A member 2): score 0.30; CTD; 1 papers
- CYP17A1 (cytochrome P450 family 17 subfamily A member 1): score 0.30; CTD; 1 papers
- NQO1 (NAD(P)H quinone dehydrogenase 1): score 0.30; CTD; 1 papers
- F2 (coagulation factor II, thrombin): score 0.30; CTD; 1 papers
- GSTA1 (glutathione S-transferase alpha 1): score 0.30; CTD; 1 papers
- JAK2 (Janus kinase 2): score 0.30; CTD; 1 papers
- ABCB4 (ATP binding cassette subfamily B member 4): score 0.30; CTD; 1 papers
- PRF1 (perforin 1): score 0.30; CTD; 1 papers
- PRKACA (protein kinase cAMP-activated catalytic subunit alpha): score 0.30; CTD; 1 papers
- PRKCA (protein kinase C alpha): score 0.30; CTD; 1 papers
- PRKCD (protein kinase C delta): score 0.30; CTD; 1 papers
- PRKCE (protein kinase C epsilon): score 0.30; CTD; 1 papers
- RAG2 (recombination activating 2): score 0.30; CTD; 1 papers
- RDX (radixin): score 0.30; CTD; 1 papers
- TNFRSF1B (TNF receptor superfamily member 1B): score 0.30; CTD; 1 papers
- VLDLR (very low density lipoprotein receptor): score 0.30; CTD; 1 papers
- IKBKG (inhibitor of nuclear factor kappa B kinase regulatory subunit gamma): score 0.30; CTD; 1 papers
- STC2 (stanniocalcin 2): score 0.30; CTD; 1 papers
- ALDH4A1 (aldehyde dehydrogenase 4 family member A1): score 0.30; CTD; 1 papers
- B3GAT1 (beta-1,3-glucuronyltransferase 1): score 0.30; CTD; 1 papers
- EIF2AK1 (eukaryotic translation initiation factor 2 alpha kinase 1): score 0.30; CTD; 1 papers
- TRIB3 (tribbles pseudokinase 3): score 0.30; CTD; 1 papers
- KLB (klotho beta): score 0.30; CTD; 1 papers
